retinal ganglion cell axon guidance
Rattus norvegicus, Gene Ontology annotations

The process in which the migration of an axon growth cone of a retinal ganglion cell (RGC) is directed to its target in the brain in response to a combination of attractive and repulsive cues.

Identifier: GO:0031290
Synonyms: retinal ganglion cell axon pathfinding
Parent terms: is a axon guidance
Aspect: biological process
Evidence codes: IDA direct assay; IEA electronic annotation; ISO sequence orthology; ISS sequence or structural similarity

Genes annotated directly (9):
- Alcam (activated leukocyte cell adhesion molecule): involved in, ISS
- Ephb1 (Eph receptor B1): acts upstream of or within, ISO | involved in, ISS
- Nrp1 (neuropilin 1): involved in, IEA; ISO
- Ptprm (protein tyrosine phosphatase, receptor type, M): involved in, ISS; IEA; ISO
- Robo2 (roundabout guidance receptor 2): involved in, ISO
- Sema4f (semaphorin 4F): acts upstream of or within, IDA PMID:10051670
- Slit2 (slit guidance ligand 2): acts upstream of or within, ISO | involved in, ISO
- Vegfa (vascular endothelial growth factor A): involved in, ISO
- Zic2 (Zic family zinc finger 2): involved in, ISO

Genes annotated directly: acts upstream of or within, ISO (13):
- Bmpr1b (bone morphogenetic protein receptor type 1B)
- Efna5 (ephrin A5)
- Epha7 (Eph receptor A7)
- Ephb2 (Eph receptor B2)
- Ephb3 (Eph receptor B3)
- Isl1 (ISL LIM homeobox 1)
- Isl2 (ISL LIM homeobox 2)
- Ndp (norrin cystine knot growth factor NDP)
- Nrcam (neuronal cell adhesion molecule)
- Pou4f2 (POU class 4 homeobox 2)
- Pou4f3 (POU class 4 homeobox 3)
- Rpl24 (ribosomal protein L24)
- Slit1 (slit guidance ligand 1)

Shown not to apply (1):
- Vegfa : involved in, ISO
